Organism: Xenopus tropicalis
Source: Alliance of Genome Resources disease annotations
Evidence codes: IEA electronic annotation

Associated genes (1):
- col6a3 (collagen type VI alpha 3 chain): implicated via orthology, IEA based on COL6A3 (Hsa)

Disease: Bethlem myopathy 1C
A Bethlem myopathy that has material basis in heterozygous, compound heterozygous, or homozygous mutation in the COL6A3 gene on chromosome 2q37.
Identifier: DOID:0061200
Synonyms: BTHLM1C
Parent terms: is a Bethlem myopathy; is a autosomal dominant disease; is a autosomal recessive disease
